Organism: Mus musculus
Source: miEAA, miRTarBase mature

microRNAs (1):
- mmu-miR-124-3p

microRNA set: Ccdc86
